Organism: Aspergillus nidulans FGSC A4
Source: Gene Ontology annotations
Aspect: biological process
Evidence codes: IDA direct assay; IMP mutant phenotype

Genes annotated directly (1):
- fphA (protein fphA): acts upstream of or within, IDA PMID:16243030; IMP PMID:16243030

GO term: cellular response to red light
Any process that results in a change in state or activity of a cell (in terms of movement, secretion, enzyme production, gene expression, etc.) as a result of a red light stimulus. Red light is electromagnetic radiation of wavelength of 580-700nm. An example of this response is seen at the beginning of many plant species developmental stages. These include germination, and the point when cotyledon expansion is triggered. In certain species these processes take place in response to absorption of red light by the pigment molecule phytochrome, but the signal can be reversed by exposure to far red light. During the initial phase the phytochrome molecule is only present in the red light absorbing form, but on absorption of red light it changes to a far red light absorbing form, triggering progress through development. An immediate short period of exposure to far red light entirely returns the pigment to its initial state and prevents triggering of the developmental process. A thirty minute break between red and subsequent far red light exposure renders the red light effect irreversible, and development then occurs regardless of whether far red light exposure subsequently occurs.
Identifier: GO:0071491
Synonyms: cellular response to red light stimulus
Parent terms: is a response to red light; is a cellular response to red or far red light
Child terms with annotated genes: red light signaling pathway (1)
